Organism: Homo sapiens
Source: Rat Genome Database disease ontology annotations
Evidence codes: EXP inferred from experiment; IAGP association of genotype and phenotype

Genes annotated directly (1):
- ALG6 (ALG6 alpha-1,3-glucosyltransferase): EXP from CTD; IAGP from ClinVar; IAGP from OMIM; 11 more

Disease: congenital disorder of glycosylation Ic
A congenital disorder of glycosylation I that is characterized by psychomotor retardation with delayed walking and speech, hypotonia, seizures, and sometimes protein-losing enteropathy and has material basis in homozygous or compound heterozygous mutation in the ALG6 gene on chromosome 1p31.
Identifier: DOID:0080555
Synonyms: ALG6-CONGENITAL DISORDER OF GLYCOSYLATION 1C; ALG6-RELATED CONDITION; carbohydrate-deficient glycoprotein syndrome type I, with deficient glycosylation of dolichol-linked oligosaccharide; carbohydrate-deficient glycoprotein syndrome type V; CDG1C; CDG Ic
Parent terms: is a congenital disorder of glycosylation type I; is a autosomal recessive disease
